Organism: Homo sapiens
Source: Harmonizome dataset DisGeNET Gene-Disease Associations
Set type: disease
Association: gene-disease associations curated from genetic association studies
Measurement: genetic association by data aggregation from genome-wide association and other genetic association studies

Genes (30):
- AIRE (autoimmune regulator)
- CARD9 (caspase recruitment domain family member 9)
- CARMIL2 (capping protein regulator and myosin 1 linker 2)
- CIITA (class II major histocompatibility complex transactivator)
- CLEC7A (C-type lectin domain containing 7A)
- CSF2 (colony stimulating factor 2)
- DOCK8 (dedicator of cytokinesis 8)
- EPG5 (ectopic P-granules 5 autophagy tethering factor)
- HDAC9 (histone deacetylase 9)
- IFNG (interferon gamma)
- IL10 (interleukin 10)
- IL12RB1 (interleukin 12 receptor subunit beta 1)
- IL17A (interleukin 17A)
- IL17F (interleukin 17F)
- IL17RA (interleukin 17 receptor A)
- IL17RC (interleukin 17 receptor C)
- IL22 (interleukin 22)
- IL23A (interleukin 23 subunit alpha)
- MAPK8 (mitogen-activated protein kinase 8)
- NUDT11 (nudix hydrolase 11)
- PTPN22 (protein tyrosine phosphatase non-receptor type 22)
- RFX5 (regulatory factor X5)
- RFXANK (regulatory factor X associated ankyrin containing protein)
- RFXAP (regulatory factor X associated protein)
- SP110 (SP110 nuclear body protein)
- STAT1 (signal transducer and activator of transcription 1)
- STAT2 (signal transducer and activator of transcription 2)
- STAT3 (signal transducer and activator of transcription 3)
- TRAF3IP2 (TRAF3 interacting protein 2)
- ZNF341 (zinc finger protein 341)

Gene set: Candidiasis, Chronic Mucocutaneous
Link: https://www.disgenet.org/browser/0/1/0/C0006845
